Organism: Homo sapiens
Source: miEAA, NPInter mature

microRNAs (7):
- hsa-miR-26a-2-3p
- hsa-miR-3179
- hsa-miR-3185
- hsa-miR-3202
- hsa-miR-4271
- hsa-miR-483-3p
- hsa-miR-625-3p

microRNA set: CPSF2
